Organism: Homo sapiens
Source: Enrichr library Enrichr Users Contributed Lists 2020
Set type: gene lists contributed by users
Resource: https://maayanlab.cloud/Enrichr

Genes (680):
ABCA7, ABCC3, ABCF1, ABCG2, ABLIM3, ACAA1, ACOT11, ACOT4, ACOX2, ACP5, ACSL5, ADPRH, ADPRM, AFAP1L2, AGPAT1, AHR, AIFM3, AIM2, AK7, AKAP6, AKAP9, ALDH1A3, ALDH3B1, AMER1, AMIGO2,
AMOT, ANK3, ANKRD1, ANKRD13B, ANKRD28, ANKRD33B, ANLN, ANPEP, ANXA2R, ANXA9, AOAH, AOX1, AP1S1, AP1S3, AP5Z1, API5, APIP, APOL6, ARHGAP26, ARHGAP29, ARHGAP4, ARHGAP8, ARHGEF3, ARL2, ARL4C,
ARMCX3, ARPC1A, ARPC1B, ARRB2, ARSB, ASB9, ASL, ASPHD1, ATAT1, ATF3, ATG9A, ATP2C2, ATP9A, AVPI1, B3GNT7, B4GALNT4, B4GALT1, BAG2, BAK1, BARX2, BBS10, BCL2, BLVRB, BMP5, BOK,
BRAT1, BRI3, BTBD6, BTG3, BTN2A1, BTN2A2, BTN2A3P, BUB1B-PAK6, BYSL, C1QTNF1, C1S, CAMK2N1, CAMSAP3, CAP2, CASP1, CASP2, CCDC120, CCDC127, CCDC149, CCDC28B, CCDC50, CCDC74A, CCDC74B, CCDC86, CCL26,
CCNA1, CD109, CD24, CD320, CD46, CD79A, CD83, CD9, CD99, CDC45, CDCP1, CDH1, CDK14, CDK18, CEACAM19, CELSR1, CEP170, CEP68, CGB1, CGB2, CGB3, CGB5, CGB7, CGB8, CHIC2,
CHMP2A, CHST7, CIITA, CILP2, CKAP4, CLDN1, CLDN11, CLIP2, CLNS1A, CNN1, CNNM4, CNTNAP1, COL18A1, COL1A1, COL8A1, COPZ2, CORO1A, CPQ, CPSF4, CREB3L4, CRIM1, CRIP1, CRIP2, CRISPLD2, CSF1R,
CSNK2A1, CSNK2A3, CSPG4, CSRP2, CTF1, CTSF, CTSL, CTSV, CUTA, CXCL1, CXCL2, CXCL3, DANCR, DAPK1, DAPK2, DAPP1, DAXX, DAZAP2, DBNDD2, DCBLD2, DDAH1, DDRGK1, DDX10, DENND1C, DENND2D,
DENND4A, DES, DGCR6, DGCR6L, DGKG, DHRS2, DHRS3, DHX32, DLC1, DNAAF3, DNAJA4, DNAJC1, DNAL4, DPAGT1, DTX3, DUS1L, DUSP10, DUSP23, DUSP4, DUSP6, DUSP8, DXO, E2F3, EDIL3, EDN1,
EEF1E1, EEPD1, EGFR, EHD1, ELFN2, ELMO3, EMB, EMP2, EMP3, EPB41L1, EPHB2, EPHB3, EPHB4, EPN1, EPN3, EPS8, EPS8L1, ERCC2, EREG, ETV5, EVI2B, EVPL, EXT1, F3, FAAH,
FAM178B, FAM20C, FAM3C, FAM8A1, FANK1, FASTK, FBP1, FBXL13, FBXO32, FCRLB, FER1L4, FHDC1, FHL1, FHL2, FHOD3, FILIP1L, FJX1, FKBP10, FKBP5, FLNC, FLOT1, FLVCR2, FOXA2, FOXL1, FOXO3,
FRMD6, FUT2, FUT2BP, FYRD1, GABARAPL1, GABARAPL3, GABRD, GALNT12, GALNT15, GALNT3, GATM, GBP1, GBP2, GBP3, GEM, GLI2, GLO1, GNB2, GNB4, GOLGA5, GOLGA7B, GPRC5C, GRHL2, GSTK1, GTF2H1,
GTF3A, GTPBP4, HAPLN3, HAS2, HAS3, HBEGF, HCAR1, HERPUD2, HES1, HID1, HINT2, HIP1, HIPK2, HKDC1, HLA-DMB, HLA-DRA, HMGB2, HMOX1, HOGA1, HOOK2, HSH2D, HSPBP1, HYOU1, ICAM1, IDH1,
IER5, IFITM1, IFITM10, IFITM3, IFNAR2, IGFBP2, IGSF3, IKBIP, IL11, IL1RAPL1, IL7R, IMPA2, IQCE, IRF6, IRF7, IRF9, ISOC2, ITGA2, ITGA6, ITGB4, ITGB6, JSRP1, KALRN, KCNN4, KCNS3,
KCTD20, KIF3C, KLC2, KLF10, KLHDC9, KRT19, KRT81, KRTCAP3, LAMC2, LAMTOR4, LDLRAD3, LHB, LHX6, LLGL2, LY96, LYRM4, LZTS3, MAF1, MAL2, MALL, MANBAL, MAPK8IP2, MB, MBOAT1, MCUR1,
MEF2C, MEIOB, MET, METRN, METTL1, MGAT4B, MILR1, MLF1, MLLT11, MLPH, MMD, MMP14, MOK, MPP1, MRPL36, MRPL42, MRPS33, MSRB3, MST1R, MT1X, MT2A, MTCH2, MTMR12, MTRR, MUC20,
MYADM, MYO5B, NAA11, NADK2, NAGLU, NAP1L1, NAP1L5, NCAPG2, NCEH1, NDRG1, NDUFA3, NDUFAF4, NEIL2, NEK11, NEK2, NKX3-1, NME7, NOG, NOS3, NPAS2, NR2F1, NRIP1, NRSN2, NSUN5, NSUN5P2,
NT5E, NUDT14, OBSL1, OPTN, OTUB2, OXCT1, PAK1IP1, PAK6, PANX1, PANX2, PAQR6, PARVA, PARVB, PCDH1, PCED1B, PCTP, PDE5A, PDK3, PDLIM2, PDXK, PHLDA1, PHLDB2, PKIB, PLAC1, PLAT,
PLCB4, PLEKHG6, PLEKHS1, PMEPA1, PNKP, POLD4, POLR1A, POLR2J, POLR2J2, POLR2J3, POLR3D, PON2, POR, PPP1R12C, PPP1R14C, PPP1R18, PPP1R35, PPP2R1A, PPP2R5A, PPP3CC, PPP6R1, PRCP, PRKAA1, PRKAR1B, PROCR,
PRODH, PROM2, PRPF40B, PRR3, PRRG2, PSD4, PSTPIP2, PTK6, PTPRH, PTPRM, PTS, PTX3, PVT1, PWWP2B, PXDC1, RAB17, RABEP1, RABGGTB, RADIL, RALB, RANBP9, RAP2B, RARG, RASAL2, RASD2,
RASEF, RBM24, RBM47, RBMS3, RDH10, RDH13, RELB, RGS14, RHBDD2, RIOK1, RMI2, RNF157, RNLS, RPL21, RPL39L, RPL7L1, RPS10, RWDD2A, S100A4, SACK1A, SACK1H, SAMD4A, SAT1, SCARB1, SDC2,
SDF2L1, SEL1L3, SEMA4B, SERINC5, SERPINA5, SH3YL1, SHANK3, SIRAL1, SIX1, SKP2, SLC12A9, SLC16A14, SLC16A2, SLC16A4, SLC16A5, SLC25A1, SLC25A13, SLC25A27, SLC27A3, SLC29A3, SLC2A6, SLC35G1, SLC37A2, SLC39A11, SLC39A14,
SLC39A7, SLC44A1, SLC4A3, SLC6A6, SLC7A2, SLC9A7, SLC9B2, SLCO2A1, SLCO3A1, SMAD1, SMC1B, SMIM13, SMPX, SMURF1, SNAP23, SNRPN, SNURF, SOD2, SORBS1, SORBS3, SPATA20, SPATS2L, SPCS2, SPINT1, SPINT2,
SPOCK1, SPTB, SQSTM1, SRF, SRGAP3, SRPX2, SSH3, ST14, ST3GAL2, ST6GALNAC2, ST6GALNAC4, STAT2, STEAP1, STEAP1B, STON2, STX1A, SULT2B1, SYK, SYPL1, SYT7, SYTL2, TAF13, TAF4B, TAF8, TCF7,
TDG, TEAD4, TEX19, TFE3, TGFA, TGFB1, TGFB1I1, TGIF2, TGM5, THEMIS2, THNSL2, TIMM8B, TINCR, TM4SF1, TMC4, TMC5, TMCO4, TMEM109, TMEM126A, TMEM205, TMEM238, TMEM255B, TMEM45A, TMEM54, TMEM60,
TMEM86B, TMT1B, TNFRSF18, TNIK, TNNI3, TNNT1, TNRC18, TPBG, TPK1, TRIM2, TRIM28, TRIM6, TRMT6, TRPM2, TRPV2, TSC22D1, TSC22D3, TSKU, TSLIG3C, TTC33, TTLL7, TUBB3, TVP23B, TVP23C, TVP23C-CDRT4,
TXNDC5, TXNL4A, UBXN10, UBXN8, UFSP1, UQCC2, USP2, USP49, VIPR1, VPREB3, VWA1, WASL, WDR20, WDR35, WDR46, WHR1, WNT7B, WNT9A, XRCC1, ZBTB35, ZBTB7B, ZDHHC1, ZEB2, ZFAND3, ZFR2,
ZIK1, ZKSCAN8, ZMYND10, ZNF117, ZNF185, ZNF251, ZNF267, ZNF286A, ZNF286B, ZNF469, ZNF488, ZNF490, ZNF493, ZNF524, ZNF595, ZNF600, ZNF708, ZNF716, ZNF718, ZNF726, ZNF728, ZNF732, ZNF836, ZNF841, ZNF865,
ZNF880, ZNF90, ZP3, ZXDA, ZXDB

Set: H1975 WR foldchange n=804
